GTPase regulator activity (GO:0030695)
Drosophila melanogaster, FlyEnrichr library GO Molecular Function 2018

Set type: genes annotated to a Gene Ontology molecular function

Genes (82):
- TBC1D16 (TBC1 domain family member 16)
- CG8243 (uncharacterized protein)
- CG34408 (uncharacterized protein)
- tum (tumbleweed)
- TBC1D5 (TBC1 domain family member 5)
- RN-tre (Related to the N terminus of tre oncogene)
- RanBP3 (Ran binding protein 3)
- GAPsec (GTPase activating protein, SECIS-dependent read-through)
- CG9175 (uncharacterized protein)
- CdGAPr (Cd GTPase activating protein-related)
- Ocrl (Oculocerebrorenal syndrome of Lowe)
- wkd (whacked)
- TBC1d7 (TBC1 domain family member 7)
- gig (gigas)
- RhoGAPp190 (Rho GTPase activating protein p190)
- Asap (ArfGAP with SH3 domain, ankyrin repeat and PH domain)
- tbc (trabuco)
- Tbcd (Tubulin-binding cofactor D)
- pins (partner of inscuteable)
- RhoGAP93B (Rho GTPase activating protein at 93B)
- RhoGAP100F (Rho GTPase activating protein at 100F)
- plx (pollux)
- RhoGAP71E (Rho GTPase activating protein at 71E)
- Graf (GTPase regulator associated with FAK)
- PlexA (Plexin A)
- vap (vacuolar peduncle)
- RasGAP1 (Ras GTPase activating protein 1)
- Tbc1d15-17 (TBC1 domain family member 15/17)
- pre-mod(mdg4)-AD (pre-mod(mdg4)-AD)
- RhoGAP15B (Rho GTPase activating protein at 15B)
- CG4041 (uncharacterized protein)
- Dhit (Double hit)
- Sec23 (Secretory 23)
- CG16896 (uncharacterized protein)
- GAPcenA (GTPase activating protein and centrosome-associated)
- CG5521 (uncharacterized protein)
- Iml1 (Increased minichromosome loss 1)
- Gdi (GDP dissociation inhibitor)
- norpA (no receptor potential A)
- Git (G protein-coupled receptor kinase interacting ArfGAP)
- CG12241 (uncharacterized protein)
- Tomosyn (tomosyn)
- Rab3GAP1 (RAB3 GTPase activating protein subunit 1)
- sky (skywalker)
- Tbc1d22 (TBC1 domain family member 22)
- RhoGAP19D (Rho GTPase activating protein at 19D)
- RhoGAP102A (Rho GTPase activating protein at 102A)
- RacGAP84C (Rac GTPase activating protein at 84C)
- CG17883 (uncharacterized protein)
- CG42795 (uncharacterized protein)
- RhoGAP18B (Rho GTPase activating protein at 18B)
- Nup50 (Nucleoporin 50kD)
- Orc6 (Origin recognition complex subunit 6)
- ric8a (ric8a)
- Rab19 (Rab19)
- RhoGAP16F (Rho GTPase activating protein at 16F)
- TBC1D23 (TBC1 domain family member 23)
- CenB1A (Centaurin beta 1A)
- Evi5 (Ecotropic viral integration site 5)
- RanGAP (Ran GTPase activating protein)
- CG1695 (uncharacterized protein)
- RhoGAP68F (Rho GTPase activating protein at 68F)
- ArfGAP3 (ADP-ribosylation factor GTPase activating protein 3)
- Tbc1d8-9 (TBC1 domain family member 8/9)
- cv-c (crossveinless c)
- CG8155 (uncharacterized protein)
- ArfGAP1 (ADP-ribosylation factor GTPase activating protein 1)
- conu (conundrum)
- RapGAP1 (Rap GTPase activating protein 1)
- CenG1A (Centaurin gamma 1A)
- CG7742 (uncharacterized protein)
- Nf1 (Neurofibromin 1)
- l(2)gl (lethal (2) giant larvae)
- CG42390 (uncharacterized protein)
- drongo (drongo)
- CG5916 (uncharacterized protein)
- RhoGAP5A (Rho GTPase activating protein at 5A)
- Rlip (Ral interacting protein)
- RhoGAP92B (Rho GTPase activating protein at 92B)
- RhoGAP54D (Rho GTPase activating protein at 54D)
- loco (locomotion defects)
- Nup358 (Nucleoporin 358kD)
